Organism: Drosophila melanogaster
Source: Alliance of Genome Resources disease annotations
Evidence codes: IEA electronic annotation

Associated genes (16):
- Acer (Angiotensin-converting enzyme-related): implicated via orthology, IEA based on ACE (Hsa)
- Ance (Angiotensin converting enzyme): implicated via orthology, IEA based on ACE (Hsa)
- Ance-2 (Ance-2): implicated via orthology, IEA based on ACE (Hsa)
- Ance-3 (Ance-3): implicated via orthology, IEA based on ACE (Hsa)
- Ance-4 (Ance-4): implicated via orthology, IEA based on ACE (Hsa)
- Ance-5 (Ance-5): implicated via orthology, IEA based on ACE (Hsa)
- Fak (Focal adhesion kinase): implicated via orthology, IEA based on Ptk2b (Rno)
- Gpxl (Glutathione peroxidase-like): marker via orthology, IEA based on GPX1 (Hsa)
- Mmp2 (Matrix metalloproteinase 2): marker via orthology, IEA based on MMP14 (Hsa)
- Nos (Nitric oxide synthase): marker via orthology, IEA based on Nos2 (Rno), Nos3 (Rno) | implicated via orthology, IEA based on Nos2 (Rno)
- Pu (Punch): implicated via orthology, IEA based on GCH1 (Hsa)
- Sod1 (Superoxide dismutase 1): marker via orthology, IEA based on SOD1 (Hsa)
- Sod2 (Superoxide dismutase 2 (Mn)): implicated via orthology, IEA based on SOD2 (Hsa)
- Sod3 (Superoxide dismutase 3): marker via orthology, IEA based on SOD1 (Hsa)
- SPARC (Secreted protein, acidic, cysteine-rich): marker via orthology, IEA based on Sparc (Rno)
- Spn28Dc (Serpin 28Dc): implicated via orthology, IEA based on SERPINE1 (Hsa)

Further genes annotated to more specific terms (107):
- nec (necrotic)
- Spn85F (Serpin 85F)
- Gs2 (Glutamine synthetase 2)
- Pvr (PDGF- and VEGF-receptor related)
- Akt (Akt kinase)
- Mcr (Macroglobulin complement-related)
- Ntf-2 (Nuclear transport factor-2)
- Tg (Transglutaminase)
- Gapdh1 (Glyceraldehyde 3 phosphate dehydrogenase 1)
- Tehao (tehao)
- Atg7 (Autophagy-related 7)
- Irp-1B (Iron regulatory protein 1B)
- Spn38F (Serpin 38F)
- Hr96 (Hormone receptor-like in 96)
- GstT2 (Glutathione S transferase T2)
- CG1492 (uncharacterized protein)
- Ptp61F (Protein tyrosine phosphatase 61F)
- Elo68beta (Elongase 68beta)
- Octbeta2R (Octopamine beta2 receptor)
- GstT1 (Glutathione S transferase T1)
- GstT4 (Glutathione S transferase T4)
- Egfr (Epidermal growth factor receptor)
- Spn42Dc (Serpin 42Dc)
- Vps26 (Vacuolar protein sorting 26)
- XRCC1 (XRCC1)
- Fuca (alpha-L-fucosidase)
- Delta (delta)
- Hasp (Hig-anchoring scaffold protein)
- coro (Coronin)
- CG7560 (uncharacterized protein)
- Spn28Db (Serpin 28Db)
- Spn28Da (Serpin 28Da)
- GstT3 (Glutathione S transferase T3)
- Spn47C (Serpin 47C)
- Ntf-2r (Nuclear transport factor-2-related)
- Aldh-III (Aldehyde dehydrogenase type III)
- Decay (Death executioner caspase related to Apopain/Yama)
- Spn55B (Serpin 55B)
- CG4829 (uncharacterized protein)
- Tl (Toll)
- wfs1 (wolfram syndrome 1)
- sima (similar)
- Eglp2 (Entomoglyceroporin 2)
- CG14297 (uncharacterized protein)
- primo-2 (primo-2)
- Drip (drip)
- Eglp3 (Entomoglyceroporin 3)
- Spn53F (Serpin 53F)
- Elo68alpha (Elongase 68alpha)
- mys (myospheroid)
- Octbeta1R (Octopamine beta1 receptor)
- Argp (Arginine phosphatase)
- CG14877 (uncharacterized protein)
- Gs1 (Glutamine synthetase 1)
- CG41520 (uncharacterized protein)
- fw (furrowed)
- CG43366 (uncharacterized protein)
- Spn75F (Serpin 75F)
- nej (nejire)
- CG14073 (uncharacterized protein)
- Spn88Eb (Serpin 88Eb)
- ItgaPS4 (Integrin alphaPS4 subunit)
- Pten (Phosphatase and tensin homolog)
- if (inflated)
- Marf (Mitochondrial assembly regulatory factor)
- CG11779 (uncharacterized protein)
- InR (Insulin-like receptor)
- CG6550 (uncharacterized protein)
- Ras85D (Ras oncogene at 85D)
- Glo1 (Glyoxalase 1)
- CatB (Catalase B)
- scf (supercoiling factor)
- Gapdh2 (Glyceraldehyde 3 phosphate dehydrogenase 2)
- Irp-1A (Iron regulatory protein 1A)
- Spn43Aa (Serpin 43Aa)
- Spn27A (Serpin 27A)
- Spn28F (Serpin 28F)
- B52 (B52)
- Ccn (Ccn)
- Octbeta3R (Octopamine beta3 receptor)
- Atg6 (Autophagy-related 6)
- Sgf29 (SAGA-associated factor 29kDa)
- Cat (Catalase)
- CG9010 (uncharacterized protein)
- primo-1 (primo-1)
- Spn42Dd (Serpin 42Dd)
- robo1 (roundabout 1)
- cnc (cap-n-collar)
- CG17636 (uncharacterized protein)
- srl (spargel)
- Su(var)3-3 (Suppressor of variegation 3-3)
- Keap1 (Keap1)
- Irk3 (Inwardly rectifying potassium channel 3)
- fzo (fuzzy onions)
- Pvf1 (PDGF- and VEGF-related factor 1)
- Drice (Death related ICE-like caspase)
- SAK (Sak kinase)
- Spn31A (Serpin 31A)
- Dcp-1 (Death caspase-1)
- Spn28B (Serpin 28B)
- Spn88Ea (Serpin 88Ea)
- robo3 (roundabout 3)
- Eglp4 (Entomoglyceroporin 4)
- Eglp1 (Entomoglyceroporin 1)
- sli (slit)
- Akr1B (Aldo-keto reductase 1B)
- scb (scab)

Disease: diabetic angiopathy
A peripheral vascular disease that is characterized by narrowing of the arteries as a complication arising from chronic diabetes.
Identifier: DOID:11713
Synonyms: diabetic angiopathies; diabetic microangiopathies; Diabetic Microangiopathy; diabetic peripheral angiopathy; diabetic vascular complication; diabetic vascular complications
Parent terms: is a peripheral vascular disease; is a Diabetes Complications; is a type 2 diabetes mellitus
Child terms with annotated genes: diabetic retinopathy (117)
